# URM1 activating enzyme activity

Organism: Macaca mulatta
Source: Gene Ontology annotations
Aspect: molecular function
Evidence codes: IBA biological aspect of ancestor; IEA electronic annotation

Catalysis of the activation of the small ubiquitin-related modifier URM1, through the formation of an ATP-dependent high-energy thiolester bond.

Genes annotated directly (1):
- MOCS3 (molybdenum cofactor synthesis 3): enables, IBA; IEA

Identifier: GO:0042292
Parent terms: is a ubiquitin-like modifier activating enzyme activity
